# accessory entopeduncular nucleus (post-migratory)

Organism: Mus musculus
Source: Enrichr library Allen Brain Atlas
Set type: genes expressed above or below the brain average in a brain structure
Resource: http://www.brain-map.org/

Up-regulated or higher (301):
Kansl3, Pkdrej, Jag1, Tead4, Riok2, Vsx1, Ranbp17, Bdkrb1, Casq1, Arrdc1, Gcdh, LOC390937, Spire2, Or5a1, Ddc, Tonsl, Pitx2, Pcdhb3, Col24a1, Rhcg, Flii, Clptm1l, Cdc42ep2, Pepd, Efemp2,
Aldh1a1, Pcdhb16, Bud23, Ephb2, Top1mt, Vash2, Rnf151, Hgsnat, Pole3, Pcdh20, Gkap1, Sack1g, Shd, Supv3l1, Dazap2, Aldoc, Gdf3, Spats1, Srfbp1, Mov10l1, KIAA0586, Arhgef18, Arsk, Vamp4, Slc6a3,
Skic3, Retreg1, Parp3, Jarid2, Cenpk, Ythdf3, Anapc11, Aldh1l1, Cyp2u1, Tmem181a, Myl6b, Wwtr1, Adamts5, Sema3d, Dhrs13, Cftr, Npc2, Ccdc82, DYNLT1, Armcx3, Lix1, Dclk1, Htr2c, Abca1, Brix1,
Aldh5a1, Mypop, Kcnh6, Trim26, Bpifb3, Asf1a, Fadd, Ergic2, Sema3f, Sftpd, Cmc1, Ighmbp2, Zfp93, Zfhx4, Rabgap1l, Rnf24, Bmper, Abra, Orc3, Ndufs1, Zfp92, Fn3k, Usp6nl, Col11a2, Pwwp2b,
Rbbp9, Ccr5, Areg, Alg2, C1galt1c1, Serpine1, Fundc2, Lmx1b, Agmat, Ube3d, Hycc1, Wwox, Mos, Rnaseh2c, Tmem179b, Mapk9, Sncaip, Nfatc2, Chordc1, Batf, Gng2, L3mbtl1, Ncapg, Ephb1, Cdk15,
Usp13, Shisa4, Icam4, Wnt3a, Gucy2c, Eno3, Dclre1c, Timm9, Dnpep, Atxn7l2, Rnaseh2a, Sema4d, Tbc1d2, Nanos1, Hcrt, Dvl2, P2rx1, Pmch, Rhebl1, ZNF790, Tac1, Rbbp6, Mme, Zfp513, Duox1,
Hoxc11, Spns3, Nudt1, Mrpl12, Ddah1, Polr3d, Them5, Snx15, Gabrp, Or51i1, Echdc1, Dph2, Tent5a, Drd2, Eif4e3, Slc45a4, Tmem102, Carf, Il12b, Klhl1, Pqbp1, Bcor, Zscan21, Adamts4, Bpifb1,
Chml, Xirp2, Atp9a, Rrs1, Cenpl, Hsdl1, Pcdh11x, Tsks, Creld2, Mogs, Lrrtm4, Zfp553, Plekha3, Plekhb2, Gtpbp10, Nts, Loxl3, Sfxn1, Or4k1, Cbfb, C14ORF39, Xkr6, Dpagt1, Pglyrp1, Topbp1,
Csrp1, Wdr86, Akt1s1, Tprg1, Or10v1, Ntn1, Lbh, Th, Tor1b, Haghl, Ddx27, Chaf1a, Gpsm1, Sec31a, Nfe2l2, Thap4, Gtsf1, Tmem19, Pcyt2, Nsmce3, Pdcd11, Gcgr, Rhof, Gpc5, St6galnac1,
Ret, Fam98c, Chrnb3, Tcf7l1, Adad2, Igsf6, Azgp1, Mvk, Katnip, Fbxl4, Lap3, Flnc, Tnrc6a, Mtif3, Ctps1, Ccdc7a, Cga, Virma, Snrpa1, Sebox, Cep192, Ddx39b, KIAA0355, Cabp4, Galr1,
Cdh23, Npm2, Etfdh, Pafah2, Leng1, Ntsr1, Slc7a6, Klhdc9, Tacc3, Klhl25, Ppa1, Nop14, Gast, Rem2, Mphosph9, Bpgm, Alx4, Neurog1, Tmco6, Osbpl6, Fcna, Ywhaq, Hagh, Mybl2, Il12rb1,
Tspan2, Mpv17l2, Ascl1, Gpld1, Hebp1, Ankrd1, Itpripl1, Hhipl1, Cep290, Igsf10, Vamp2, Rere, Amtn, Fbxo9, Snu13, Sgca, Tbxas1, Katnal1, Lrrc3b, Cnot10, Uncx, Rasl12, Rft1, Ccdc22, C11ORF52,
Mab21l2

Down-regulated or lower (300):
Lyar, Slc22a16, Galc, Fsip1, Recql5, Tatdn3, CYP3A7, Cnot8, C1QTNF9B, Cbln3, Cyb5r4, B3galt1, C1d, Clcn1, Lysmd3, Zfp667, Stap2, Msrb3, Sema3g, Pheta2, Zdhhc19, Gsc, Syce3, Garin5a, Unc93a,
Trim28, Slc16a5, Prps1l1, Myl1, Sycp2, Map2k2, Hoxb1, Gatc, Sirpb1a, Dand5, Scn3a, Smoc2, Pgm2, KIAA0101, Gnai3, Sgo1, Dao, C11ORF91, Tgif2lx1, Nanog, Gca, Wfikkn1, Fut2, Otop3, Ambp,
Marchf3, Dph3, Or8d4, C19ORF18, Ppy, Ccdc27, Cspp1, Taar2, Tbc1d21, Ppp1r3b, Pcdha2, Dzip3, Ppp1r3d, Foxn2, Tmem190, Ccdc138, Mfsd11, Gpr87, Rfx6, C20ORF173, Grpel2, Mapk1ip1l, Or6n1, Cimap1a, Prph2,
SLCO6A1, C15ORF43, Or56a4, Serinc4, Slc35d1, Tmem239, Dennd2c, Mc3r, Sephs2, Drc10, Hspb6, Il20, C8g, Or51i2, Tas1r1, Taf9b, Pgc, Slc25a47, Cd46, Nmnat1, Mfsd12, Dmp1, Pdx1, Greb1l, Rfxank,
Ccdc180, Tmbim4, Ubtd2, Slc67a1, Pudp, Klhdc8b, Mlf1, Cebpe, Rbbp4, Pfdn4, Otc, Gtf2a1, Cnst, Cib1, ZNF665, TAS2R10, Ccdc39, Apoh, Atp5mc1, Ghdc, C2ORF57, Gipr, Dnase1l1, Haus4, Or1d2,
Adgrg4, Hrh1, Paqr6, Col5a3, Ttc38, Pex11b, Cenph, Lat2, Dlgap5, Plcb3, Trpc7, Ltc4s, Tmem217, Pdia2, Gtsf1l, Leo1, Xrra1, Ube2u, Tesk1, Lpar6, Vps13c, Myh9, Arl11, Gmppb, Vps36,
Cfl1, Slc46a2, Ildr1, Sardh, Chst8, Rnf7, Sall3, Zfp473, Gpr135, Ly6g5c, Olfm4, Adamtsl2, Ifne, Sftpc, Zcchc3, Rigi, Or52j3, Tmc1, Cfb, Ccl1, Gins2, Fam81b, Grm6, Fzd2, Exd1,
Nagpa, Gemin6, ZNF180, Ros1, Zfp277, Epo, Krt84, Prkaa2, Glrx2, Zbtb49, Zswim2, Plk5, Pinx1, ZNF606, Hebp2, Il1rapl2, Krt80, Tom1l1, Poll, Rhoc, Elf3, Myod1, Ctdp1, C17ORF89, Sit1,
B3gnt7, Agbl1, Col4a4, Suox, Ccdc116, Alpk3, Nmur2, Il1r2, Pnliprp2, Cfi, Myo1e, Scn7a, Ccdc134, Tnnt2, Taf5l, Aspm, Exosc4, Hpx, Rspo2, Iah1, Mylpf, Ccr8, Nfya, C22ORF23, Frem2,
Ebf1, Chtf18, Lpp, Cd79a, CYP2C18, Ifit1, Pcgf5, Tbx10, Rai14, Ercc6l, Bsnd, Mmp28, Casp2, Klrb1, Dytn, Zranb3, Tas2r138, C17ORF53, Adamts12, Foxd1, Map3k8, Col27a1, Plpp4, Lep, Ccdc117,
Csgalnact1, Fam124a, Socs3, C12ORF65, Tekt5, Chek2, Arhgap30, Smagp, Cimip2b, Agxt2, Gas2l1, Tubgcp4, Mpp7, Pstpip1, Ambn, Musk, Kcp, Ccdc18, Smtnl2, Dhx35, Tchhl1, Nubp2, C11ORF86, Npvf, Fgd5,
Mob1b, Gdf9, Fam169a, Mmp27, C4ORF17, Tnfsf8, Pacrg, Dtl, Acmsd, Gipc2, Mill2, Rnf41, Syce1, Zcwpw1, Cd72, C11ORF96, Dync2i1, Zdhhc16, Mybph, Cenpn, Morc4, Asb5, Nhlrc3, Plpp5, Baiap2l2
